Epstein-Barr virus infectious disease
Homo sapiens, Rat Genome Database disease ontology annotations

A viral infectious disease that has material basis in Human gammaherpesvirus 4 (Lymphocryptovirus humangamma4).

Identifier: DOID:2938
Synonyms: EBV Infection; EBV Infections; Epstein-Barr virus infection; Epstein-Barr Virus Infections; Human Herpes Virus 4 Infections; Human Herpesvirus 4 Infections
Parent terms: is a Herpesviridae Infections; is a Tumor Virus Infections
Child terms with annotated genes: X-linked immunodeficiency with magnesium defect, Epstein-Barr virus infection, and neoplasia (1); infectious mononucleosis (8); Burkitt lymphoma (24)
Evidence codes: HEP high-throughput expression pattern; IAGP association of genotype and phenotype; IDA direct assay; IEP expression pattern

Genes annotated directly (10):
- AICDA (activation induced cytidine deaminase): IEP PMID:21697063; IEP PMID:25099163
- CD163 (CD163 molecule): HEP PMID:21071500; IEP PMID:21602260
- CD68 (CD68 molecule): IEP PMID:21602260 | severity, IEP PMID:21071500
- CD8A (CD8 subunit alpha): HEP PMID:29155997
- FOXP3 (forkhead box P3): susceptibility, IEP PMID:18246047
- HLA-DPB1 (major histocompatibility complex, class II, DP beta 1): susceptibility, IAGP PMID:11401923
- ITGB2 (integrin subunit beta 2): IEP PMID:25041527
- MIR146A (microRNA 146a): exacerbates, IEP PMID:31322518
- PTEN (phosphatase and tensin homolog): IDA PMID:19339266
- TP73 (tumor protein p73): IDA PMID:23829175

Shown not to apply (1):
- FGFR2 (fibroblast growth factor receptor 2): no association, IAGP PMID:29446487

Further genes annotated to more specific terms (32):
HLA-DRB1, PBX1, MIR21, TCF3, FTCD, CALR, MAGT1, CD79B, RET, FAS, GSTM1, SH2D1A, BCL2L2, IL27, PC, CCT6B, BBC3, GSTT1, PIK3R1, SOD2, GNA13, BTK, MYC, ARID1A, FASLG,
SMARCA4, CD40, MIR23B, MLLT11, SALL3, A4GALT, ID3
